GO term: putrescine transmembrane transporter activity
Species: Aspergillus nidulans FGSC A4
Database: Gene Ontology annotations
Description: Enables the transfer of putrescine from one side of a membrane to the other. Putrescine is 1,4-diaminobutane, the polyamine formed by decarboxylation of ornithine and the metabolic precursor of spermidine and spermine.
Identifier: GO:0015489
Parent terms: is a polyamine transmembrane transporter activity
Aspect: molecular function
Evidence codes: IBA biological aspect of ancestor

Genes annotated directly (1):
- ANIA_00418 (urea transporter ureA): enables, IBA
